Organism: Mus musculus
Source: miEAA, miRBase Seed family mature

microRNAs (1):
- mmu-miR-181a-2-3p

microRNA set: CCACCGA
